# lung cancer

Organism: Mus musculus
Source: miEAA, MNDR mature

microRNAs (15):
- mmu-miR-136-5p
- mmu-miR-143-3p
- mmu-miR-21a-5p
- mmu-miR-497b
- mmu-miR-146b-5p
- mmu-miR-192-5p
- mmu-miR-34a-5p
- mmu-miR-155-5p
- mmu-miR-497a-3p
- mmu-miR-130a-3p
- mmu-miR-376a-3p
- mmu-miR-497a-5p
- mmu-miR-31-5p
- mmu-miR-1a-3p
- mmu-miR-377-3p
